Organism: Homo sapiens
Source: Harmonizome dataset InterPro Predicted Protein Domain Annotations
Set type: protein domain
Association: protein-protein domain associations by sequence similarity to domain signatures
Measurement: association by computational motif search

Genes (7):
- OVGP1 (oviductal glycoprotein 1)
- CHI3L1 (chitinase 3 like 1)
- CHI3L2 (chitinase 3 like 2)
- CTBS (chitobiase)
- CHID1 (chitinase domain containing 1)
- CHIA (chitinase acidic)
- CHIT1 (chitinase 1)

Gene list: Chitinase II
Link: https://www.ebi.ac.uk/interpro/entry/IPR011583
